trandolapril
Homo sapiens, DSigDB

Evidence: approved drug, PubChem bioassay activity

Targets (1):
- ACE (angiotensin I converting enzyme)
